Gene list: COCAINE
Species: Homo sapiens
Database: Harmonizome dataset DGIdb Drug Targets 2026
Description: A tropane alkaloid obtained from leaves of the South American shrub Erythroxylon coca. (Chemical Entities of Biological Interest Ontology, CHEBI_27958)
Link: https://dgidb.org/results?searchType=drug&searchTerms=COCAINE
Set type: drug
Association: protein-drug associations by data aggregation and curation
Measurement: association by data aggregation

Genes (12):
- SLC6A1 (solute carrier family 6 member 1)
- CHRNA3 (cholinergic receptor nicotinic alpha 3 subunit)
- SLC6A3 (solute carrier family 6 member 3)
- SCN11A (sodium voltage-gated channel alpha subunit 11)
- SLC6A4 (solute carrier family 6 member 4)
- SCN10A (sodium voltage-gated channel alpha subunit 10)
- SLC6A2 (solute carrier family 6 member 2)
- SCN5A (sodium voltage-gated channel alpha subunit 5)
- DRD3 (dopamine receptor D3)
- GABRA2 (gamma-aminobutyric acid type A receptor subunit alpha2)
- OPRK1 (opioid receptor kappa 1)
- DRD1 (dopamine receptor D1)
